Organism: Homo sapiens
Source: miEAA, NPInter precursor

microRNAs (1):
- hsa-mir-148a

microRNA set: CRLS1
